GOT1
Homo sapiens, miEAA, NPInter mature

microRNAs (60):
hsa-miR-106a-3p hsa-miR-1197 hsa-miR-1204 hsa-miR-1224-3p hsa-miR-1228-3p hsa-miR-124-3p hsa-miR-1248 hsa-miR-1272 hsa-miR-1276 hsa-miR-1302 hsa-miR-133a-3p hsa-miR-133b hsa-miR-140-3p hsa-miR-143-3p hsa-miR-17-3p hsa-miR-181a-3p hsa-miR-181b-5p hsa-miR-181c-3p hsa-miR-181d-5p hsa-miR-186-3p hsa-miR-20a-3p hsa-miR-20b-3p hsa-miR-21-3p hsa-miR-2116-3p hsa-miR-22-3p
hsa-miR-2278 hsa-miR-25-3p hsa-miR-3117-3p hsa-miR-3122 hsa-miR-3133 hsa-miR-32-3p hsa-miR-326 hsa-miR-330-3p hsa-miR-34a-3p hsa-miR-363-3p hsa-miR-367-3p hsa-miR-376c-3p hsa-miR-4262 hsa-miR-4270 hsa-miR-4298 hsa-miR-493-3p hsa-miR-500a-3p hsa-miR-505-3p hsa-miR-519a-3p hsa-miR-519b-3p hsa-miR-519c-3p hsa-miR-519d-3p hsa-miR-523-3p hsa-miR-526b-3p hsa-miR-548b-3p
hsa-miR-548u hsa-miR-549a-3p hsa-miR-552-3p hsa-miR-578 hsa-miR-587 hsa-miR-769-3p hsa-miR-9-3p hsa-miR-92a-1-5p hsa-miR-92b-3p hsa-miR-93-3p
